hepatocyte growth factor receptor activity
Mus musculus, Gene Ontology annotations

Combining with hepatocyte growth factor receptor ligand and transmitting the signal across the plasma membrane to initiate a change in cell activity.

Identifier: GO:0005008
Synonyms: hepatocyte growth factor-activated receptor activity; HGF receptor activity; HGF-activated receptor activity
Parent terms: is a transmembrane receptor protein tyrosine kinase activity
Aspect: molecular function
Evidence codes: IBA biological aspect of ancestor; IDA direct assay; IEA electronic annotation; ISO sequence orthology

Genes annotated directly (1):
- Met (met proto-oncogene, receptor tyrosine kinase): enables, IDA PMID:15314156; IBA; ISO; IEA
